# ZNF735 (zinc finger protein 735)

Organism: Homo sapiens
Source: ChEA3, ARCHS4 co-expression library
Content: the 300 genes whose expression follows the factor's most closely across public RNA-seq samples

Co-expressed genes (300):
PRAMEF5, ZSCAN5B, PRAMEF15, PRAMEF9, DUXA, HNRNPCL3, TPRX2, TPRX1, C1DP4, PRAMEF19, UBTFL3, C1DP2, PRAMEF4, PRAMEF22, KHDC1P1, ZNF679, UBTFL5, PRAMEF6, PRAMEF11, FOXR1, PRAMEF18, PRAMEF25, LEUTX, MBD3L2, ZSCAN4,
PRAMEF20, PRAMEF26, HNRNPCL4, DUXB, ZNF280A, DPRX, KLF17, ZIM3, ARGFX, PRAMEF27, HNRNPCL1, KHDC1L, PRAMEF17, HNRNPCL2, ZNF723, BRDT, BECN2, DPPA3, UBTFL1, PRR23B, DPPA3P2, UBTFL2, PRAMEF33, TRIM75, SSU72L5,
MBD3L5, CCNE1, SNAI1P1, DPPA5, SSU72L3, SOX15, KHDC3L, IL17B, ATP1B3P1, PRAMEF10, TRIM60, SSU72L6, SSU72L2, PRAMEF35P, ATP5PBP7, SSU72L4, PRSS58, FIGLA, MBD3L3, PKD1L3, GDF9, GIP, ACTL8, PRELID3BP4, ZNF728,
SIAH1, CCNA1, RFPL4A, ZNF733P, PDCL3, ARL4D, PRAMEF30P, CFAP58, MAJIN, OOSP2, SSX4, SSX4B, SERBP1P6, NANOGNB, TRIM61, RFPL4AL1, PRAMEF14, C1DP3, BIK, ZNF705D, NACA2, H1-1, ZNF296, ERP29P1, RFPL2,
NAA11, ZP4, PRAMEF12, ABCC6P1, ELOBP2, HMGB3P6, HNRNPKP4, TRIM51BP, ALPG, PRAMEF28P, SERTAD3, SSU72L1, TCF24, ANP32CP, GATA6, CYP2AC1P, MFSD2A, HMGN2P28, TRIM64FP, MKRN4P, YWHAEP1, TMEM92, HNRNPA1L2, RPS17P11, ZNF479,
KDM4E, PRAMEF36P, RFPL1, IGHEP1, ALG1L15P, MBD3L4, SNAPC2, EEF1A1P25, IZUMO1R, ZP2, PDIA3P1, EIF4A3P1, ZNF734P, EIF5AP4, NLRP13, RPL5P18, LYPD4, GINS3, SLC6A5, ORC6, OOEP, UBE2NP1, AURKC, SDHDP2, RPS20P21,
YRDC, PRAMEF2, PABPN1L, TRIM64DP, HDGFL1, DPPA2, TRIAP1P1, OR2B2, ZNF705G, SSX2, UBTFL6, CDC42P6, FDX1P1, OR2B6, PRAMEF8, PADI6, MED26, OR4C2P, CCNB1, OR8G5, DDI2, KHDC1, CUL2, AMD1, FAM151A,
MFAP1, RPA2P2, MAP1LC3B2, SPMIP9, RHEBL1, SSX2B, ZNF534, PRAMEF13, OR4Q1P, H2AC20, CHMP4BP1, GPATCH3, TFB2M, TAS1R1, SERTAD1, UBE2C, TRIM51FP, FRAT2, HYLS1, HIGD1AP14, EIF4A1P10, ZNF676, NUFIP1, ZNF394, BZW1P2,
KLHL11, RPL10L, H1-7, PRSS41, DBR1, SPATA2, SLC35E4, SUCLG2P2, FMR1NB, PRAMEF1, CHCHD3P3, TOR1B, VN2R19P, ZNF716, YPEL2, MAGEA12, TIMM8A, CENPA, ZNF729, NRBF2, RPL26P30, SSX6P, DDIAS, FBXO5, NLRP4,
RPL24P8, IGHVII-44-2, TAFA3, MEIKIN, ZSCAN5C, MAGEA2, FTH1P20, ZNF597, ZNF705A, MSRA, TAF13, CT47B1, SAP18, HHLA2, PPIAP19, FAM162B, PRAMEF34P, DNAJC15, HSF2BP, RFK, METTL21A, SPMAP2, PRAMEF31P, FAM90A28P, ZNF878,
H2AC15, MC3R, TRIM53AP, PRDX1P1, STIL, FTHL17, EID3, USP7, NLRP11, RRM2, FOXO1B, WDR47, IGKV2D-38, EIF4A3, ZP3, TTC9C, YTHDF2P1, TRIM43B, RPS13, CT47A10, CT47A2, CT47A3, CT47A4, CT47A5, CT47A8,
CT47A9, TBPL1, HSD3BP1, OR8G3, NOL9, COX4I2, PABPC3, TIPIN, TPT1P14, RPSAP3, H2AC16, SPDYC, TRIM43CP, H4C8, ZNF705EP, MED6, DNMT1, H2AC14, CCNYL1, ANKRD20A17P, PCP4L1, CLPP, NIP7, TNRC18P3, ATF4P4
